cyclin-dependent protein kinase activity
Gallus gallus, Gene Ontology annotations

Cyclin-dependent catalysis of the phosphorylation of an amino acid residue in a protein, usually according to the reaction: a protein + ATP = a phosphoprotein + ADP.

Identifier: GO:0097472
Parent terms: is a protein kinase activity
Child terms with annotated genes: cyclin-dependent protein serine/threonine kinase activity (22)
Aspect: molecular function
Evidence codes: IEA electronic annotation

Genes annotated directly (2):
- CDK2 (cyclin dependent kinase 2): enables, IEA
- CDK10 (cyclin dependent kinase 10): enables, IEA

Further genes annotated to more specific terms (20):
- CCND3 (cyclin D3)
- CCNK (cyclin K)
- CDC2L1 (cell division cycle 2-like 1 (PITSLRE proteins))
- CDK1 (cyclin dependent kinase 1)
- CDK12 (cyclin dependent kinase 12)
- CDK13 (cyclin dependent kinase 13)
- CDK14 (cyclin dependent kinase 14)
- CDK15 (cyclin dependent kinase 15)
- CDK17 (cyclin dependent kinase 17)
- CDK18 (cyclin dependent kinase 18)
- CDK19 (cyclin dependent kinase 19)
- CDK3 (cyclin dependent kinase 3)
- CDK6 (cyclin dependent kinase 6)
- CDK7 (cyclin dependent kinase 7)
- CDK8 (cyclin dependent kinase 8)
- CDK9 (cyclin dependent kinase 9)
- CDKL1 (cyclin dependent kinase like 1)
- CDKL2 (cyclin dependent kinase like 2)
- CDKL5 (cyclin dependent kinase like 5)
- MOK (MOK protein kinase)
